Gene set: OCI-My7
Species: Homo sapiens
Database: Enrichr library DepMap CRISPR GeneDependency CellLines 2023
Set type: genes whose CRISPR knockout reduces the fitness of a cancer cell line
Resource: https://depmap.org/

Genes (440):
MANF PAN2 PARN CDCA3 ARID2 SEC62 FAM229A CIAO2A CIART CRAMP1 SYNCRIP MRPL58 DOLK DNAAF5 TAF5L MICOS10 RAC3 ATP1B3 MSL1 DOT1L BCDIN3D ITPK1 BRAT1 KPNA2 CLK2
KRTAP19-3 IRF4 MEN1 NPEPPS OR6C6 GAGE12H TMEM41B UBE2V1 HDAC1 LSM12 DNAJB11 DYRK1A PFAS DNAJC7 ATXN7L3 PDS5A SERPIND1 IKZF1 SLC7A1 CEP55 TMSB10 DET1 CBFB CCDC137 ARID1A
ENSA RBBP7 OR8A1 SAMD4B EDF1 TMEM167A IPMK SIK3 ZNF91 ARHGAP23 ZNF296 H2BC26 CSH2 H1-4 AGPAT1 STAG2 CHCHD3 CEP43 MZT2A COP1 TCF3 NAMPT DCAF15 MED19 MED13L
MIOS ADH5 GART UBALD2 MDM2 XPR1 CSNK1A1L SCYL1 SMARCD1 DNAJB12 USP32 SH2D5 ATG4D ARF1 KRTAP10-9 KMT2A AKTIP DHODH LGALS7B ELOF1 C9orf78 SLX9 EPOP MGAT1 LST1
TAFAZZIN MICOS13 POU4F1 LYRM2 PRKAR1A OR2T35 TMIGD1 OTUD5 DND1 MED24 MPDU1 NFE2L3 TLE5 AZIN1 TADA2B UBE2S ZNF217 HUS1 SMAD7 DLST OR10A4 ATP6V0A1 NFRKB TADA2A GNA11
TADA1 PRR14 TWF1 PRDM1 NMNAT1 MXRA7 MORF4L1 SSH1 VDAC2 NR6A1 CCNC MZT2B B3GNT2 KIF14 CORO1A AK2 THRAP3 PPCDC UBE2Q1 KDM5C HCN2 INTS10 MIX23 ZNF384 HEMK2
VMA21 HAP1 KATNB1 LRRC37A3 ENTREP3 HDAC8 CROCC POC1A SLC71A2 CDC42BPG SDHB COASY SUZ12 VTI1B OR10G9 KCNJ9 NME2 VPS54 GJA3 FAM25A UFM1 MED23 LGALS9B SEPSECS HSF1
IGLON5 BRAP TACC3 KRTAP10-1 MYBL2 P4HTM BAP1 BTAF1 STAT3 STK11 FOXO1 LRRC37B DPM3 SEPHS2 CHTOP SMG8 FAF2 H3-3B WDR26 OR13F1 TMEM97 SLC33A1 TXNRD1 CWC25 PTP4A1
PDCD10 HAT1 ZDHHC11 H1-2 REV3L JAK1 STX4 SCNM1 SCG5 SLC7A5 ISCA1 VCPIP1 H2BC3 C17orf58 MMGT1 UBR5 CD2BP2 TTC7A SOWAHC CA5A FAM50A AQP7 SPINT1 EP300 DUSP5
TMBIM4 ATP2C1 SDHAF2 CEP85 TMEM230 MTA2 UQCR11 HNRNPD MTHFD1 SMCHD1 YTHDF2 HSP90AA1 ALG3 PRPF39 ATP23 UBIAD1 BIRC6 OR5AK2 KIF18B TSC2 CAB39 PHF13 GGNBP2 CCM2 DRAP1
ZFC3H1 TAF13 SHOC2 OR2T27 POT1 ADSS2 DICER1 DYNC1LI1 HERPUD1 KRTAP4-3 EDC4 KLHL11 ARHGAP30 ARHGEF11 CD3D MAPRE1 MARCHF5 FRG2C CBX1 RAB6A STXBP3 HAPSTR1 VPS16 XAGE3 GCSH
CNN2 EIF4E2 PRPH HLA-C TMOD4 FRAT2 GLS LIPT1 CMTR2 RNF31 SETDB1 PPM1D ALG12 SUPT7L KXD1 NASP PTBP1 UMPS MBNL1 PIM2 RAF1 KNTC1 LCMT1 PHF12 UBE4B
ZMYND8 VPS52 RFK DPM1 NSMCE4A BRCA2 HSPA6 VPS53 HEATR3 PFDN4 IFITM2 SLC38A2 PAGR1 ZSWIM7 PRCC CPM TAF6L ZNF143 TIPRL RIC8A SSX5 COG4 PRAMEF20 PDZK1 PEAR1
CTDNEP1 H2AC8 CS POU2AF1 CARM1 PRAMEF18 GTSE1 PCIF1 MED10 ACSL4 NRAS EEFSEC UBE2G2 EGLN2 CMIP HAPLN2 BMP8B MBD2 CCL4 IMMT CTBP1 MEAF6 PMM2 SLC25A10 PPIH
IPPK IL6ST STK40 RPP25L RHOA KRTAP5-1 EXOC2 ASF1B SDHA LLPH LRP8 KRTAP10-11 TEDC2 LIAS SPMAP1 PARL TSC22D2 ADRM1 SECISBP2 ATP5ME USP18 GSTM4 ABHD17A UTP14A TRABD2B
WASHC2C UCK2 HADHA DDA1 PGM3 KAT6A H4C9 CASC3 DDX39A PAXIP1 HMGN1 MKI67 ATXN2 WDFY3 CTAGE9 CIP2A NCOA3 CHML PTTG1 INTS15 ATXN7 MAL EED PRAMEF14 NIPBL
MED25 LCMT2 DUSP22 CTC1 AQP12B SLC2A1 CDK8 NISCH PDCD6 STN1 PSTK TRAPPC2L SUPT20H OR4K1 DLD CRYGD ZRANB2 MYL6B TXNL1 IL6R KCTD5 EFR3A RNF181 MEF2C FURIN
MAST2 NUTM2A UNC50 ALG10B POTEM EIF5AL1 ATG9A CIT OR4N2 FOXK1 DPM2 TLE3 H2AC7 EIF3L EMC6
